GO0000302 response to reactive oxygen species
Rattus norvegicus, miEAA, miRWalk GO mature

microRNAs (1):
- rno-miR-145-5p
